PMC10140952__F4
Homo sapiens, Harmonizome dataset PFOCR Pathway Figure Associations 2024

Selected molecular targets of resveratrol (Pathway Figure Optical Character Recognition, )

Study: PMC10140952
Link: https://pfocr.wikipathways.org/figures/PMC10140952__F4.html
Set type: pathway
Association: protein-pathway associations extracted from figures in published literature
Measurement: association by literature curation

Genes (25):
- PLK1 (polo like kinase 1)
- HGF (hepatocyte growth factor)
- CAT (catalase)
- TLR4 (toll like receptor 4)
- ELK1 (ETS transcription factor ELK1)
- STAT3 (signal transducer and activator of transcription 3)
- ATG7 (autophagy related 7)
- CYP3A4 (cytochrome P450 family 3 subfamily A member 4)
- AR (androgen receptor)
- ABCB1 (ATP binding cassette subfamily B member 1)
- ATG12 (autophagy related 12)
- BAX (BCL2 associated X, apoptosis regulator)
- ABCG2 (ATP binding cassette subfamily G member 2 (JR blood group))
- AURKA (aurora kinase A)
- EGR1 (early growth response 1)
- CDK2 (cyclin dependent kinase 2)
- ATG5 (autophagy related 5)
- IGF1 (insulin like growth factor 1)
- SOD1 (superoxide dismutase 1)
- ATG14 (autophagy related 14)
- SYK (spleen associated tyrosine kinase)
- EGFR (epidermal growth factor receptor)
- PTEN (phosphatase and tensin homolog)
- STAT1 (signal transducer and activator of transcription 1)
- SIRT1 (sirtuin 1)
